CD300LG (Homo sapiens): relations recorded in curated interaction databases

CD300LG interacts with CYSRT1 (IntAct/BioGRID) [PMID 32296183]; KRTAP1-1 (IntAct/BioGRID) [PMID 32296183]; KRTAP10-3 (BioGRID) [PMID 25416956]; KRTAP10-9 (IntAct/BioGRID) [PMID 25416956]; KRTAP5-7 (IntAct/BioGRID) [PMID 32296183]; MAL (IntAct/BioGRID) [PMID 32296183]; TMBIM6 (IntAct/BioGRID) [PMID 32296183].